YWHAQP5
Homo sapiens, miEAA, NPInter mature

microRNAs (3):
hsa-miR-216a-3p, hsa-miR-199b-5p, hsa-miR-3681-3p
